Glutaric acidemia type II
Homo sapiens, Enrichr library Rare Diseases GeneRIF ARCHS4 Predictions

Set type: genes associated with a disease
Resource: https://www.ncbi.nlm.nih.gov/gene/about-generif

Genes (200):
AACS AAMDC ABCC6 ACACB ACADS ACADVL ACBD7 ACOT11 ACOT2 ACSF2 ACSS2 ACY1 ADI1 ADIPOQ AGPAT2 AIFM2 ALDH16A1 ALDH1L1 ALDH2 ALDOB ANKRD9 ANKS4B AOC1 AOC3 AP4S1
APBA3 AQP7 ARHGEF16 ARMC10 ATP10B BCL2L15 BDH1 BTNL9 C14orf180 C15orf40 C19orf25 C4orf36 C5AR2 CA5A CARD14 CCL16 CD151 CD300LG CES2 CHP2 CHST12 CIDEC CLDN7 CLN3 CLRN3
CMB9-22P13.1 CMBL CNKSR3 COL28A1 COX18 CRPPA CYB5A CYB5R5 CYC1 CYP4F12 DAPK2 DECR2 DGAT1 DGAT2 DHODH DHRS11 DNAJC22 EBPL ECH1 ECHDC2 ECHS1 ENTPD5 ENTPD8 EPN1 EPS8L2
ESRRA FABP4 FAM221A FUT2 FUT6 GABPB2 GATD1 GCNT3 GEMIN6 GGT6 GHR GPAM GPD1 GPT GTF2IRD2 HCAR1 HDHD3 HERC2P5 HFE HNF4A HOOK2 HSD17B13 HSD17B2 IL17RC IQANK1
KHK KLB LDHD LGALS4 LIPE LPCAT3 LTBR MANSC1 MAOA MARVELD3 MCRIP2 MISP MOGAT2 MPLKIP MPST MPV17L MS4A10 MTARC1 MYORG NHERF4 NMNAT1 NOS1 NQO2 NUDT22 OLA1P3
OPA3 OPHN1 PBLD PC PCK1 PEX26 PGCKA1 PLCD3 PLEKHG6 PLIN1 PLIN4 PLIN5 PLPP2 PPP1R16A PRAP1 PROM2 PRR15L PRSS8 PSMD9 PTGES3L PTPN3 RDH13 REEP6 RETSAT RP11-153I24.5
RP11-286N22.8 RP11-307A17.2 RPP14 RPS6KA5 SHMT1 SLC14A2 SLC15A1 SLC19A3 SLC25A1 SLC25A10 SLC25A16 SLC27A5 SLC35E3 SLC39A4 SLC39A5 SLC50A1 SLC67A1 SLC7A9 SPIRE2 SPRYD4 ST14 STAP2 STBD1 SULT1A2 SULT1B1
SUMF1 TCF23 TKFC TLCD2 TMC4 TMEM134 TMEM184A TMEM192 TMEM213 TMEM236 TMEM37 TMEM54 TRAPPC5 TRARG1 TRIM73 TRPM4 TSKU TSLIG3C TXNRD2 USHBP1 WTIP ZBTB8B ZC3H11D ZDHHC24 ZNF716
